Organism: Homo sapiens
Source: SynGO expert annotations, shown on human orthologs

Genes annotated directly (3):
- SLC8A1 (solute carrier family 8 member A1): (Non-neuronal tissue, Over-expression, Transmembrane transport assay) PMID 1700476
- SLC8A2 (solute carrier family 8 member A2): (Non-neuronal tissue, Over-expression, Electrophysiology) PMID 8021246
- SLC8A3 (solute carrier family 8 member A3): (Non-neuronal tissue, Over-expression, Transmembrane transport assay) PMID 8798769

Synaptic term: calcium:cation antiporter activity involved in regulation of postsynaptic cytosolic calcium ion levels
Identifier: GO:1905060
Parent terms: under regulation of postsynaptic cytosolic calcium levels
